# abnormal circulating interleukin-6 level

Organism: Mus musculus
Source: Mouse Genome Informatics, Mammalian Phenotype annotations of single-gene genotypes

anomaly in the amount in the blood of a cytokine that stimulates the growth and differentiation of B-cells and is also a growth factor for hybridomas and plasmacytomas, and is produced by many different cells including T-cells, monocytes and fibroblasts

Genes whose perturbation gives this phenotype (3):
- Il10 (interleukin 10): Il10<tm1Cgn>/Il10<tm1Cgn> PMID:23241891
- Ptger4 (prostaglandin E receptor 4 (subtype EP4)): Ptger4<tm1Bhk>/Ptger4<tm1Bhk> PMID:12208866
- Smad3 (SMAD family member 3): Smad3<tm1Par>/Smad3<tm1Par> PMID:21525133

Further genes annotated to more specific terms (158):
Adamdec1, Adar, Adora2b, Ager, Arid5a, Arrb2, Ash1l, AW112010, Bag4, Bbs12, C1qtnf4, C3, C3ar1, C4bp, C5ar1, Cav1, Cd14, Cd19, Cebpb, Clic4, Colgalt2, Crh, Ctsc, Cxcl5, Cxcr2,
Cybb, Cyrib, Dusp1, Dusp11, Dusp22, Enpp2, F3, Flt3, Fos, Foxn1, Foxp3, fpw, Hectd3, Hspb8, Ifi204, Ifi35, Ifit2, Ifng, Ifngr1, Il10ra, Il18, Il1r1, Il1r2, Il1rn, Il27ra,
Il6st, Ing4, Inpp5d, Irak2, Irak4, Irf1, Irf5, Itgb2, Itln1, Klhdc10, Lat2, Ldlr, Lepr, Lif, Lrrc19, Lrrc4c, Lsm3, Lyn, Marchf2, Marchf5, Mavs, Mc4r, Mefv, Mep1a, Mir122,
Mir146, Msmp, Myd88, N4bp1, Nckap1l, Ncoa3, Nfe2l2, Nfkbib, Nlrc3, Nlrp3, Nlrx1, Nmi, Nmu, Notch2, Pcsk1, Peli1, Pglyrp2, Pilrb1, Pomc, Prf1, Prkab1, Procr, Psmb10, Ptgs2os, Ptpn6,
Rab27a, Ramp1, Rdur, Retnlb, Rhbdd3, Rnf122, Rubcn, Scarb1, Sectm1a, Serpine1, Sgms1, Sh3bp2, Siglec1, Siglece, Sirt3, Slc15a4, Smg1, Smpdl3b, Snrnp40, Sod1, Spp1, Sting1, Stk38, Stx11, Tbc1d23,
Tbk1, Tfpi2, Thbd, Ticam1, Timd4, Tlr4, Tlr7, Tmem106a, Tnf, Tnfaip8, Tnfaip8l2, Tnfrsf1a, Tollip, Tradd, Trafd1, Trem2, Trim38, Trim41, Trim8, Trp53, Txndc2, U90926, Ube2s, Unc93b1, Usp18,
Usp20, Usp49, Wwp2, Zc3h7ait, Zcchc3, Zdhhc1, Zdhhc11, Zg16

Identifier: MP:0008595
Synonyms: abnormal circulating B cell stimulatory factor-2 level; abnormal circulating B-cell differentiation factor level; abnormal circulating B-cell differentiation factor-2 level; abnormal circulating B-cell stimulatory factor 2 level; abnormal circulating B-cell stimulatory factor-2 level; abnormal circulating BSF-2 level
Parent terms: is a abnormal circulating interleukin level
Child terms with annotated genes: increased circulating interleukin-6 level (103); decreased circulating interleukin-6 level (60)
